Organism: Homo sapiens
Source: ChEA3 tissue library, cervix
Content: genes co-expressed with the factor in samples of this tissue

Co-expressed genes (300):
IL17D, KAT14, DCTD, DKK1, KPNA3, KCTD8, YWHAQ, ZMYND11, PTPRA, PAK2, CORO1C, SRPX, PCDHGB5, CAMSAP2, GOLGA5, ELOVL4, ZNF879, ESM1, MAP4K4, PEA15, PCDHGC3, UBE2E3, NAA30, PCDHA11, GPR150,
NT5E, MAGEE1, FAM168B, SPIN1, RWDD4, TRAM1L1, EIF5A2, HS3ST3A1, HDAC2, CCDC8, ANTXR2, ZNF354C, AIDA, CYGB, NTM, FAM3C, EIF4A2P1, EHD3, RAB10, PRNP, STK39, ZSCAN23, ANKRD50, FAM3C2P, HEBP2,
ZNF229, MAPK6, FST, SAV1, PCDHB6, UBE2R2, PPM1A, FBXL21P, PCDHGC5, CAMK2N1, ZNF658B, SGCB, DSTN, TPM4, WASF3, AMIGO2, TRPC1, RAB7A, CPOX, TRIP12, CD109, DESI2, PCDHGA7, MBOAT2, EDNRA,
RASA1, TMEM184C, IL13RA2, C10orf88, POPDC3, LCA5, PPP2R5E, RP11-810K23.10, ZNF287, ARSJ, PRRC1, LRRCC1, IL20RA, RNF38, PCDHAC1, SLC4A3, ZNF214, EXOC5, ZNF436, TSLIG3B, SMIM43, SYT1, RTN4, DKK3, ZNF606,
TFPI2, PERP, MSANTD3-TMEFF1, TMEM87B, AADAT, STAU1, NEDD1, ZNF518B, TPT1, ELK3, LPAR1, DZIP1, PKIA, TMEM121, BBS7, MMGT1, GPR176, AVEN, TBX18, RAB14, TWSG1, ZNF730, TRAPPC6B, JHY, INSYN2B,
RAP2A, PRKCQ, SPRED1, RP11-163O19.8, ALKBH8, TMED10, LDAH, SEC23A, OSBPL8, ADAM9, YTHDC1, PTHLH, PYGB, TOP1, RBM46, OLA1, SUGCT, MAP10, STEAP1, CMAS, ITGB1BP1, ARCN1, YWHAB, EVA1A, ZNF658,
CDK5R1, CASP3, NUDT11, CAP1, TMEM230, ZNF443, RADX, CAPN2, NAA50, QKI, MMP14, ADAM10, CD44, UBE2J1, CCIN, RYK, FIP1L1, GRIP1, PJA1, TAX1BP3, RAG1, CDV3, MANEA, CPNE3, PRKG2,
SPIRE1, ZFP91, FGF5, CNTNAP3P2, TMEM117, BAIAP2L2, EVC2, ZNF878, SFTPD, UAP1, DCP1B, CYYR1, ADD1, FKBP1A, ARL6, ENOPH1, NETO1, ACVR1C, BNIP3P17, MYO1B, SUCO, ZNF491, LHFPL6, ADH5, CDH20,
RP11-1365D11.1, SLC66A1LP, TMBIM1, DENR, IFT52, RASL11B, PALM2AKAP2, ZNF112, ARHGEF35, LHX6, ARHGAP29, EFR3A, ZNF184, HMGA2, WWTR1, AL022397.1, AP3S1, LRCH1, CMPK1, NCKAP1, MATN3, C19orf18, LHX1, PREP, PPP4R1,
SPATA7, PIK3CA, CCND1, BEX2, C18orf54, MOCS2, NAA20, GALNT5, PPP1R8, SCYL2, MAPKAP1, TCF7L1, KCNQ5, RP11-529A4.7, TMX4, ARL1, PLAA, SLC26A7, RAB6A, PEX7, CDC42EP5, THAP10, PCYT1A, VAMP3, KCTD10,
WASL, ZNF625-ZNF20, C12orf75, ZBTB38, GCK, ABCA11P, HNRNPK, DSTNP1, SYNCRIP, KLF3, CNN3, USP14, SMARCE1, BMPR2, TRNP1, PAFAH1B1, INPP4B, ARMCX6, COG6, VEZT, UBE2H, RIPPLY2, RPL7AP28, CGGBP1, CEP170,
ARF6, KLHL4, WIF1, DCBLD2, PAQR9, ZNF732, KATNAL1, MACROH2A2, MAP4K5, HMGA1P1, POLR2M, EIF4EBP2, B3GALNT1, LNX2, FAM171A1, PSMC1P9, LRATD1, GAS2, CROT, CBFB, DNAL4, THBS1, HNRNPUL2, B3GLCT, VSTM2L

Transcription factor: NFYA (nuclear transcription factor Y subunit alpha)
